E2f3
Mus musculus, miEAA, NPInter mature

microRNAs (7):
- mmu-miR-141-3p
- mmu-miR-200a-3p
- mmu-miR-205-5p
- mmu-miR-3475-3p
- mmu-miR-432
- mmu-miR-433-3p
- mmu-miR-470-3p
